# Hereditary hypophosphatemic rickets with hypercalciuria

Organism: Homo sapiens
Source: Orphanet rare diseases and associated genes

A rare hereditary disorder of renal phosphate wasting characterized by hypophosphatemia and hypercalciuria associated with rickets and/or osteomalacia. Other features include slow growth, short stature, skeletal deformities, muscle weakness and bone pain that are associated with normal or elevated plasma levels of calcitriol and hyperphosphaturia.

Associated genes (2):
- SLC34A1 (solute carrier family 34 member 1): disease-causing germline mutation(s), PMID:32311027
- SLC34A3 (solute carrier family 34 member 3): disease-causing germline mutation(s) (loss of function), PMID:16358215

Identifier: ORPHA:157215
Parent terms: is a Hypophosphatemic rickets
